odorant binding
Xenopus tropicalis, Gene Ontology annotations

Binding to an odorant, any substance capable of stimulating the sense of smell.

Identifier: GO:0005549
Parent terms: is a binding
Child terms with annotated genes: pheromone binding (8)
Aspect: molecular function
Evidence codes: IBA biological aspect of ancestor

Genes annotated directly: enables, IBA (338):
or6c3, LOC105945323, LOC101735291, LOC116412141, LOC116406814, LOC100497240, LOC116412142, LOC116409530, LOC116412171, LOC116407801, LOC116409629, LOC100497872, LOC116407797, LOC101730588, or5ar11b, LOC108648068, LOC116412152, LOC101733075, LOC100489544, LOC100485541, LOC100488194, LOC100493565, LOC116408616, LOC116409613, LOC108648152,
LOC101731992, or15h1i, LOC100490739, or8g1, LOC105945344, or5b12, LOC116412150, LOC116406841, LOC116412154, LOC116409636, LOC105945566, LOC116408612, LOC116409625, LOC108648794, LOC101735092, LOC116409615, or12n1, LOC100490278, LOC116412339, LOC100498054, LOC108646266, LOC101734811, LOC116406806, or5ar54, LOC116412258,
or13as1, LOC101731097, LOC100491436, LOC116409626, LOC100489874, LOC105945565, LOC101734540, LOC116407668, LOC108648796, LOC105945343, or11an13d, or11an16b, LOC100495609, LOC100490793, LOC100490612, LOC116407793, LOC101730651, LOC100491783, or13ar1, LOC116407779, LOC116407792, or5ar36, LOC101735260, LOC116412342, LOC116412338,
or13c2, or13c5, or11an14, or10bl2, LOC116412178, LOC101734017, LOC116407799, or11an17, LOC105948384, LOC105945708, LOC116412264, LOC100491305, LOC100497081, LOC101735091, or5ar32, LOC116412344, LOC100489493, LOC116409643, LOC100492592, LOC100491612, or65b8, LOC116409560, LOC116406843, LOC101734359, LOC116412170,
LOC100489938, LOC116407787, LOC100488539, LOC101732877, LOC116412160, LOC100495989, LOC116412147, or5do5, LOC116409599, LOC116407777, LOC101733925, XB5946328, LOC116407789, LOC100496160, LOC116412368, LOC100496978, LOC116412173, LOC116407778, LOC108648080, LOC116409630, or15e1p, or5ap2, or12d3, LOC101731498, LOC101731224,
or2t27, LOC108646269, LOC105945346, LOC101731098, LOC100493846, fam98b, LOC108646265, LOC116408614, or10g2, LOC100494756, or5do5f, LOC101730267, or13ar5, LOC116406830, LOC101733857, LOC100496130, LOC101732890, LOC101735195, LOC116412163, XB5876791, LOC116412161, or15h3, LOC116407788, or5f1l1.3, or5dd1d,
or13ar4, LOC101733358, LOC108646263, LOC116409494, LOC116406811, LOC116409624, LOC101734834, LOC101730295, LOC116407796, LOC100489228, LOC116409635, or5dk1, LOC116409638, or8u9, LOC116412345, LOC116407997, LOC116412177, or5ar7, LOC116411006, or65b3, LOC116412346, LOC100494911, LOC100492797, LOC101731944, LOC101731163,
LOC116412313, or5do4f, LOC100485036, LOC105945888, LOC100492663, LOC100497608, LOC116407782, LOC100498228, or5f1l2, or5l1, or11an13g, or15a1f, or5ar35d, or64i4, or5f1l1.2, LOC116412140, LOC116409529, LOC116412179, or5ar27b, or13au2, LOC105945325, LOC116412148, or11an17b, LOC116408613, or1s1,
or15e1n, or5m8, or11an15, LOC116412166, LOC108648073, LOC116412138, gpr148, LOC116406815, LOC116409658, LOC105947814, LOC105947090, LOC108648285, LOC116412172, or11an13h, or7c1, LOC100489384, LOC116407800, LOC108648065, LOC116408611, LOC116406838, LOC108644787, LOC105945348, LOC101732303, or11h4, LOC116407794,
LOC116406812, or15e1ac, LOC100488285, or15i1, LOC105945398, or15h1k, or5f1l1, LOC100493684, LOC116409604, LOC116406807, LOC100486623, LOC116406842, or8a1, LOC100498180, LOC100492011, LOC105946865, LOC108648069, LOC116407791, LOC116412157, LOC116412341, or5do10b, LOC116412139, LOC116408212, LOC101730534, LOC100494882,
LOC100486431, LOC100497132, or64h1, LOC105947815, LOC116412176, LOC116412165, LOC108648797, LOC116406804, LOC100485902, or64j1, LOC105945395, LOC100491961, LOC105948131, LOC108648388, or11an19, LOC100491161, LOC105945350, LOC105948380, LOC101730344, LOC116406816, LOC116412180, LOC105945400, LOC101732976, LOC100485882, LOC105945568,
or2bd1, LOC108648288, LOC116406844, or15a2, LOC101734973, LOC116409655, LOC116412169, LOC116406837, LOC100485793, or11an13e, LOC100485078, LOC100486940, LOC100486140, or15a4, LOC108646245, LOC100493187, or5i1, LOC108648074, LOC116406808, LOC116407798, or5au1, LOC100488958, LOC116412168, or11an18, LOC116409628,
LOC108648286, LOC100485872, or5ar31, or11l1, LOC100491787, LOC116407795, LOC100485726, LOC100498544, LOC116412175, or15f2, LOC101732835, LOC116412343, LOC116406839, LOC100485431, LOC105945571, LOC100492335, LOC116406805, or15e1w, or1ax2b, LOC116406810, LOC105945567, LOC116412167, or11an13c, LOC100491289, LOC101731654,
or15e1d, LOC100491417, or5ar17b, or64i1, LOC116412144, LOC116409559, or5do10, LOC116412151, or64i3, LOC116407790, LOC101731754, LOC116409622, LOC100493003

Further genes annotated to more specific terms (8):
LOC100494323, LOC105946314, LOC116408678, LOC116408811, or31a1, or31a1b, or31a1d, vn1r1
